Organism: Homo sapiens
Source: Harmonizome dataset JASPAR Predicted Human Transcription Factor Targets 2025
Set type: transcription factor
Association: target gene-transcription factor associations predicted using known transcription factor binding site motifs
Measurement: association by computational motif search

Genes (2500):
TUBGCP2, ZNF200, ASMTL, TMEM87B, TTLL12, RAD21L1, PRSS33, POLR2J3, SLC39A13-AS1, TBCD, ARHGAP39, PCBP3, NCAPH2, B4GALNT4, PATZ1, PTPRN2, ZNF480, CHD6, FARP2, MAGEA1, PAOX, CTAG1B, DCHS1, SHANK1, SLC75A1,
SLC25A6, RNF212, RBFA, H4C15, MIA3, OLFM2, LRIG1, SYNCRIP, KLHL21, KLHL26, LRRC3, WIZ, TMEM253, ZNF787, SYCP2, PPP3CA, RAB3B, RHOXF2, LOC102724428, ZBTB18, BEX2, PDGFA, ELFN2, GDF11, ZBTB12,
SHANK3, MED16, TLE2, DUX4, ATXN2L, CACNA1H, ADGRB1, MAZ, MAOA, TAL1, MMP23B, NFATC1, MC5R, H3C7, CFAP410, IFT25, ASPG, LNX1, FMNL3, TMSB15C, LOC102724560, LRFN1, ISYNA1, DKK3, NRXN2,
NUCKS1, TCF3, ZBTB2, PACSIN2, DPEP2, ZFR2, CMIP, PPP1R1B, CTDSPL, RAB40B, CTXN1, LRRC4B, POFUT2, CST3, PANX2, CHCT1, DHRSX, TMEM59L, NMT2, LRRC27, RFPL3, USF2, PRICKLE1, EEFSEC, GTPBP6,
MMP17, CHTF8, DERPC, MTRR, LRRC42, HMGA1, SCO2, UBE2QL1, PRKAR1B, MAP1LC3B, FIGNL2, SCAMP2, RORA, POGZ, ULK4, ADCY6, LGALS12, PCSK1N, BLACAT1, JAZF1, TDRP, AXIN2, KCNH2, GPRIN1, CACNB1,
PRKCA, MFSD12, PER3, TFDP1, TMEM255A, CALY, ZNF784, NAB2, ZBTB22, SH3BP4, ABL2, CEP170B, TCF7L2, CBX2, GPR153, ZBED1, UNC13D, SAP130, MEMO1, HCN2, CRLF1, NOTCH1, TNIP2, FBXL16, CHKB,
POTEF, SHD, ZNF667, RCOR1, PLEC, NHS, KMT5B, SHC2, REPS1, SLC17A7, SMIM1, KRTAP5-1, TGFBRAP1, HOXC10, CDKN2A, SP4, HNRNPC, C1D, TXNL4A, TCFL5, CORO1C, HMGN1, MYL9, RPUSD1, RAPH1,
FBXO36, BRD1, CERS6, RASGRP2, ANKRD36B, ZNF592, RPH3AL, SEMA3G, SEMA6B, DHX15, STRN4, SSC5D, PITPNM3, ETF1, RGS9BP, LY75-CD302, LMF2, DPEP3, PIM2, AK7, CLASP1, TMED1, CSNK2A2, SEL1L3, ADGRL1,
AVPR2, GRID1, GNG4, TMEM18, ELL, STAU1, PXDN, SEC16A, AK3, HSPG2, ARL4C, RAMP3, FADS6, H2AB2, STK39, MAPK3, GPR173, RCAN2, ALKAL2, AKT2, HRH3, TAF5L, YBX2, IQANK1, NXN,
DOK7, FAM9A, C3, USP49, COL6A1, SPPL3, NBPF10, VDR, SETD5, ASAP3, LYNX1, USP22, ELF2, FLRT1, POTEB3, RHPN2, NONO, HCST, NEMP1, SLC38A2, DACT3, KDM5B, FEM1C, BMP2K, MAP3K1,
ABHD12, STK32C, SMARCA1, PNMA6F, KRT1, ELOVL2, PAXIP1, IGLON5, PRR20E, LOXL4, ANKRD50, MARCHF9, PCGF3, DOCK11, ABI1, MCF2L, FAM217B, EEPD1, URB2, CSNK1D, FKRP, VIPR2, NR3C2, SYNRG, HYOU1,
RAVER1, FAM168A, KCNJ4, STX1A, FGFR2, PPP1R1A, B3GAT1, CHRM1, KCNH8, FBXL3, NRAS, LMBR1, TAOK3, JAG2, CERS1, ANKRD44, PEMT, TSSK3, GAL3ST3, MED22, CD99L2, KCNJ11, LONP1, CBX4, WDR81,
DNLZ, ANKRD36C, GLB1L2, ZNF846, ELMO1, KPNA1, BATF3, CLCF1, KCTD9, SCYL1, ATOSB, GINS1, USP12, DENND4A, SCAF1, FSTL3, HSPA1A, ADAMTS10, XPO1, GPC1, CASKIN1, WNT10A, TMSB15B, DRC4, CDYL2,
WNK1, ANHX, DLGAP3, AHDC1, NTNG2, CASTOR1, SLC9D1, CHD1, LCORL, ACVR2B, GSAP, MERTK, SLITRK4, GDNF, NSD3, FOXP1, BRD4, FAM171A2, GATD1, LARP6, KCNQ3, PCBP1, NKX6-2, KCNIP2, ATP2B4,
ADAM11, ATXN1, FBXL15, PGBD5, NPIPA8, RASSF2, WNT6, YWHAE, ANP32E, ACTRT3, ASMT, ANKMY1, PIP4K2B, TMEM141, RUVBL1, INSR, UBXN6, KCTD7, CCNI, KLF16, COX6B2, USP35, LPCAT4, ELFN1, GAB2,
ARHGAP35, ATL2, ZFPM1, SH3D19, NOTCH3, XKR4, RSRC1, LRRC75A, SLC12A7, CAMSAP1, SVIL, ZNF395, SHISA9, YWHAG, FOXP4, GPR143, SHROOM2, LAMA1, TXNDC5, ANKRD11, GPR161, PANK4, ZNF385A, FKBP8, CTNNAL1,
AGPAT3, ARF3, ZNF768, TULP1, SIN3A, CDH15, KATNAL2, PPP4R1, HNRNPA2B1, STON2, GPRIN2, CREBBP, COX6A2, SAMD1, INPP5A, IQSEC2, LMNB2, GNAQ, KMT2C, TSEN34, GNG7, SLC25A23, KLHDC3, NXPH4, TSPY10,
SYT15, PITPNA, USP13, DPCD, MEX3D, UNC13A, ACAN, CDC42EP5, PNMA6E, ZSWIM9, SLC25A1, PHF23, GALNS, VEGFB, TEX2, MAFG, DPYSL4, NOTCH2NLB, EGLN3, KDM1B, TPMT, DNAAF3, DIP2C, PPP1R9B, LYNX1-SLURP2,
MPC1, SH2D3A, RPL7A, KMT2B, PLD6, PHF13, TMUB1, E2F8, PABPC1L2B, UNKL, ATRX, DSC3, COG1, SRRM4, NTAQ1, GPR155, BAIAP2, RGS12, SSX2IP, SDK2, REEP6, CCDC40, SPRED3, UBQLN4, GGN,
STK32A, FHIP1A, AGPAT4, LAMTOR3, AMFR, L1CAM, ENTPD2, TMTC4, RBFOX2, ATP6V1E2, PHIP, NIPSNAP1, PYGM, CHST1, PRRT4, SDC1, LGI2, PHF21B, TCN2, SMIM44, TMCC1, SPG7, LMX1B, PPY, CYTH1,
SUN1, CPNE7, RPS6KA3, TEAD4, ABCD1, SEMA4G, DCUN1D3, ERI2, RGS19, OPRL1, HRNR, SLC6A20, SLC26A1, FAM171A1, NFYB, MAG, GJA4, KLK6, PLAG1, ELAVL3, SEMA5A, GRIN2B, PCYT2, SHANK2, LPAR2,
INPP4B, PKMYT1, ZSWIM6, TPSG1, KPNA4, LPAR1, SLC7A1, PHF2, SCUBE1, DCUN1D2, FRRS1L, CWC25, SUSD6, DAND5, CXCL12, CASZ1, EEF1AKMT2, SRSF2, MAPK8IP2, TNFSF4, AKIP1, DENND2B, ZBTB20, LRCH2, SRCIN1,
ZNF236, HOXC8, DNM1, TSTD1, HMGCL, RAB11FIP4, SYT13, TMEM52, SLC4A11, MAP3K9, TTC7A, FBN3, MYO9A, CT45A8, PLIN3, PPP2R3B, SLAIN1, DLK2, ZNF703, KCTD21, ORC4, PTCHD1, RAB20, CACNA2D3, MBD5,
TRPM5, KCNQ1, ARHGDIA, CDON, AUTS2, IGDCC4, NME3, LHX9, PNPLA3, SLC6A3, AKT3, CHST9, ZDHHC11B, OTUD7A, ERFE, RASA4, RASA4B, ADRA1D, CBLN1, CFAP20, POLR2J, USF3, PTGER1, C2CD4C, SMIM10L2B,
TNNI3, ILRUN, NRBP2, EHMT2, FOXD3, CCNQ, SLC12A4, MAP3K12, PES1, MECOM, POMGNT2, PMEPA1, TLCD2, RNPC3, ENO3, TFAP4, ZNF521, ADCY9, VPS26C, ARPIN-AP3S2, TNFRSF1A, CTAG2, PCBD1, DDX19B, AARS1,
SORCS3, SPDYE10, LYPD2, FGF19, PLEKHA7, DAPK3, AK8, LRRC45, MAGEA3, ANKRD13B, VPS9D1, GNPDA1, DDX6, MCRIP1, PPIP5K1, NCOR2, SMURF2, ZBTB45, LAPTM4A, SSBP2, ANKRD33B, FAM110C, RRAD, NLRP3, NCAPD3,
CD47, FLOT1, TUG1, COL11A2, TSNARE1, NTRK3, UPF2, SEMA7A, PKP3, HELZ2, P3H4, BTBD2, CRLF2, SLC17A5, DZIP1L, ZNF629, UFSP1, SYT5, ZIC2, CAMK2G, NAPB, MYLK3, HDHD3, PNCK, PRND,
ARHGAP12, PALM, TTC9, FUT7, ARHGAP21, BEGAIN, ZNF367, TLE5, USP34, SLIT3, SACK1H, TBC1D9B, LCNL1, TMEM120A, KRTAP10-11, RNASET2, KIAA0930, NRG3, MEAF6, TVP23C-CDRT4, HACL2, FN3KRP, NEDD8, NEDD8-MDP1, NKX2-1,
RAB11FIP1, BSPH1, EMD, CNOT12, SKIDA1, ZNF524, MAPKAPK2, DUSP13B, RBM10, PTGIR, TRPV4, ATP2B3, PLA2R1, ICOSLG, AGRN, KCTD11, PCSK4, ZHX1, UBIAD1, ATP5F1D, MRPL41, KRABD3, SVIP, EML2, RASGEF1A,
EHBP1L1, SNAP91, ABLIM2, MAGEA4, DGKE, ONECUT2, RLBP1, DBN1, KANK3, FYTTD1, RFPL2, BAG1, TMEM200C, ADGRE3, CNOT6L, ZNF146, ALYREF, MIMS2, ATP9A, PCDH1, PAQR7, NOL4L, WIPI1, ATP5PD, MSRB1,
TLCD3A, HOOK1, GPR157, MRPL38, LAMC1, METTL27, LHX1, SLC41A1, TAF9, AK6, DPYSL2, PNMA2, FRMD3, FBXL8, CAMK1D, HOXB9, NPPC, CSK, BARX1, TPPP, TJP2, DDN, CACNG6, AP4M1, DYRK1B,
RAP1GAP, DENND1A, CLSTN1, EGR3, NKX2-4, TTC28, GRIPAP1, TMPRSS9, TCEA2, ZDHHC9, SMIM29, SALL1, THRB, ENTPD8, PDIA4, S100A2, KLF10, FKBP10, ZNF557, MBD3L3, AP3D1, BCL11B, BACH2, CNTN4, TRERF1,
AGPAT2, FXYD3, MPP3, MAPK11, HMGA2, GPR3, POU3F1, COPZ2, TOP2B, RMI1, JAK1, MYO18A, YIF1A, CORIN, NCAPG2, HSF1, HOXA4, WDR1, DENND1B, CXXC1, KCNC3, CD209, PARD3, CPSF7, SDHAF2,
KRTAP5-11, RET, FXYD6-FXYD2, PPFIA2, POLK, SPG21, MBOAT2, STX2, PPP1R1C, EDF1, FAM131B, GIT1, TNS3, ST20-MTHFS, MYO1E, AFDN, OCA2, MNT, UBTF, PFKL, NTSR2, CFAP90, GK, MYDGF, PDLIM7,
GPR68, GMPR2, PYCR2, BBLN, SMKR1, HACD1, NCOA3, TMEM187, BCLAF3, BRD10, NUMA1, CASKIN2, C1QTNF8, NUMBL, TRIM3, KCNK13, RBMY1D, COL5A3, FANCB, MOSPD2, SPIN2B, PDE4C, GTF2IRD2B, IFI27L2, CYRIA,
SCAF4, ATXN3, MEGF6, BRCC3, UBL4A, PEBP4, MKNK1, MOB3C, LY6H, SCARF2, HSD17B14, TPPP3, ZZZ3, PSMD13, SIRT3, GALNT9, PHPT1, CD99, RHEB, SUMO2, MZT2A, SDK1, KLHL5, RRAGD, MMP15,
STARD13, SLFN11, REV1, SULT4A1, IGSF3, NTN3, ZFYVE1, PTGIS, DOP1B, MTCH1, HSPA1L, ZNF333, SLC25A25, MYZAP, FOXO6, EIF4B, CDH17, FAM53A, P4HA3, CACNA1G, TMEM256, GDPD5, LRRN2, CHCHD7, TENT5A,
ZBTB9, PTPRN, ICAM5, CDX1, NT5C3A, APBA1, PIK3R1, GADD45B, DGKD, SLC7A10, INSM1, FBXO17, VKORC1L1, KCNH4, ARVCF, SPATA31A6, GALE, RGS17, PYCR3, CDT1, IQSEC1, C1QL4, ZFAT, EPHB2, PPP1R35,
SLC9A3, WRNIP1, BLTP2, COPB1, MDM2, CELSR3, ANKRD29, FLT4, COBL, SMCO4, CARD10, KCNC2, RIPOR3, STK10, MORC2, DRC3, DCP1B, CRTAC1, GBX1, CDC42EP4, EPHA6, MDGA1, DBNDD1, OTUD4, CPT1B,
SLC35D3, IGDCC3, SYP, ELL2, SLC4A1, STAU2, CREB3L4, AFAP1L2, PMF1-BGLAP, USP28, PHF10, SP9, GLS2, LMNA, DOK4, CYBA, PXDC1, PAWR, PTPN3, PALM2AKAP2, PRKCZ, TOM1L2, LRFN2, UBE2Q1, IL2RG,
RPS6KA5, ZNF148, TCEAL6, SHTN1, SYNE3, KCNQ2, ANKRD40, ISY1-RAB43, ADAM33, KLF12, KRTAP5-2, BOP1, DEDD, COL1A1, RAB29, STAC2, CYTH3, RABEP1, USP48, PITPNM2, PRDM12, UBR5, POC1B-GALNT4, SOX1, PUSL1,
ATP6V1A, FASN, FOXP2, MANEAL, SAMD4A, SOD2, KIF13A, RNASEH1, RTP3, EPPK1, PANK1, ID2, PARD6G, TCEA3, FANCI, AEBP1, ACTN1, E2F2, RAP1GDS1, SLAIN2, CEP72, ARMCX2, COPG2, ZYX, SDC3,
GAK, SH3BP2, LSM14B, PRKCE, COL18A1, KANK2, GOLT1A, LRTOMT, LRRC51, SMAD7, TSEN54, CYB561, FDXR, TCL1B, FANCE, EPB42, ZBTB17, MYL6, ZFP36L1, ERRFI1, DIRAS1, UNG, JAKMIP1, COL4A4, PRKAA1,
UNC119B, COL4A3, CIZ1, ZNF337, TMEM184A, FGF3, BTC, KHSRP, AIFM3, PRDM8, MIS12, DERL2, HMGB2, CSRNP1, KAT2A, INO80, QRICH1, COLEC12, FGF21, CLTCL1, PLPPR3, RAD21, ADD2, OLFM1, MEX3B,
DTNB, GNG13, LMF1, PHKA2, LARP1, HAND2, TMCC3, WNT7A, DIDO1, YES1, SEPTIN6, MXRA7, RING1, GID4, TRMT61A, FGF22, TAGLN2, USP9X, EPHA2, RBFOX3, CTF1, TANC2, TBX18, DCAF1, KBTBD11,
DGLUCY, ASPH, IFT46, SERTAD3, NUDT16, MED13L, FXYD5, RIMS3, STRBP, SCT, MAGEA12, CSAG1, HAUS7, RRM2B, ASTL, RCC2, ZBTB7B, POU6F1, POLR3H, KIAA0753, TXNDC17, PPP1R13B, ARFGAP1, CDKN2D, NOL4,
PRSS56, RARG, CENPT, CDC42BPG, C1QTNF12, BAIAP3, SYNGAP1, SLC44A4, LONRF1, FZD5, STX6, PRR36, NOVA2, AHCTF1, RBM15, NPTX1, PPP2R1B, CD63, FLII, AQP5, NNMT, ASH1L, MSTO1, PLIN4, GLIS1,
PRDM10, RAPGEF1, SEC22C, SYT7, SELENON, HIP1, LTBP3, CLIP2, HOOK2, POU3F3, CHI3L1, PRKAA2, PLPP3, PHLDA2, SBNO1, TSHZ2, RBX1, METRNL, KCNH3, TRIB1, ARHGAP1, MRPL30, H6PD, CDH2, EPB41L2,
VPS54, EFS, SCRT1, TMEM130, DMPK, FOXD2, DOCK6, SLC22A23, ZNF652, SLC7A4, IRX1, PDE9A, SPTSSA, ATP4A, H3C13, SAMD10, SEC63, TNXB, FGD5, KANSL1, BCORL1, ITGA5, KRTAP5-4, HR, LKAAEAR1,
VPS26B, ADCY2, KLK1, CACNA1S, MIXL1, MBOAT7, SNX4, CCDC102A, WNT10B, EPN1, MTCL2, EDN3, BID, MRC2, EIF5A2, SMAGP, SBK2, RAPGEF5, KLF6, FBL, FAM193A, TRIM46, APCDD1, HSF4, FST,
HBA2, COL7A1, UNC79, BTBD7, ISM1, RASA3, CPNE2, HELZ, ZNF318, TEX28, TKTL1, MSANTD3-TMEFF1, ASXL1, FN1, SLC66A2, DFFB, CEP104, TJP1, NCOA2, NCKAP1, WNT3A, PSMA7, MARCHF6, TMEM215, SCGB1C2,
EFNA1, CEP57, DTX1, NCALD, DICER1, ABCB10, TRABD2A, KCND3, ZNF827, COL8A2, VCY, TMEM243, POLR1B, CHSY1, MAPK12, CRLF3, RRBP1, GFRA3, ABHD11, CNKSR3, VEZF1, POTEI, PPAN-P2RY11, PIEZO1, BCL7B,
NAA38, SLC24A3, LIN54, EP300, OGFOD3, HEXD, RAP2B, EVI5L, CACFD1, CELF3, LRRC23, MYO10, SLC4A7, EBNA1BP2, FBP1, ZNF274, PIP4P1, IFFO2, SLC1A4, CEP55, ARMCX6, SPATA2L, RNF208, NANOS1, FAM241A,
LRATD2, OSBPL1A, ANXA11, PLCD1, KIAA0040, IRF6, CCDC57, SMG1, OVOL2, LOC390937, ZNF692, NHLH1, CAPRIN1, MTDH, B3GNT9, GJD3, S1PR2, TMEM175, RHOBTB1, PKD1, TXN2, NLGN2, HNRNPR, SCX, PUS1,
CADM4, ANKS3, DNAAF8, GRIFIN, RNF24, RBPJL, CHML, STMN1, KRT9, CLDN7, GEMIN7, TCEAL8, SBDS, SLC7A5, SLBP, MYBPC2, HCFC1, KLF15, CCDC158, GCNA, TIGD2, FAM13A, B3GALNT2, CHKA, ANKS1B,
SCN3B, FAM241B, HIC1, HSPBP1, FTL, TMEM41B, YY1AP1, SOX8, SLC44A2, RELN, DNMT3B, CLPTM1L, PSMG2, SPIRE1, FBXO3, EZH2, AHNAK2, FAR2, CT45A10, CSNK1G1, PRSS51, NFE2, COPZ1, SPNS2, FBN1,
RPRML, SCAI, SHISA6, SMAD9, COMMD3-BMI1, NPAS3, TMEM237, MED26, ETNK2, EEF1A2, CNIH2, TBC1D16, SAMD11, IL11, RTL10, HMGCS1, MMACHC, ABRAXAS2, RHOD, SMARCD2, FLCN, STX5, BCOR, C1QTNF6, UBE2G1,
CEP95, TIE1, MAD2L2, NPM3, GLI2, DLX6, NUFIP2, RHOG, SLC41A2, HNRNPA0, HNRNPL, NDUFAB1, CDK4, SLC7A2, MCOLN3, NKAIN4, TMEM88, RASSF3, CDK6, MZT2B, TANGO2, DUSP29, LHX3, XRCC2, RAPSN,
DHRS12, RAD17, MED13, ZFP36, COMMD7, AATF, ACKR1, TIMP2, BNC2, POLR2E, CBL, ATXN10, UXT, ATG16L1, GNL1, KCNC4, APEH, NGB, DHRS13, FOXJ3, HES7, AP1S3, PLEKHA2, SLC43A2, CTDSP2,
ANAPC13, PEG10, SGCE, BNC1, ADGRB3, THNSL2, IGF2BP1, SLC29A2, IGF2BP2, HMX3, PPM1F, KDELR2, GRM2, FAM181B, LDHD, TMEM200B, NUDT3, PEAR1, USPL1, MTMR12, PTGER4, ERAP1, HMX2, BTBD17, SORCS2,
GNA13, TREX2, SHISA7, CUX2, FBXO31, DENND4B, MLXIPL, MEX3A, CHRM4, LPIN2, CCM2, FOXC1, ADAMTSL5, SEMA4D, TEC, CHIC1, SLC25A22, WNT7B, LCAT, MYO19, RBM14-RBM4, MPPED2, POLR1D, TCF20, DGCR6L,
TUBB, ATF6B, USP36, ATXN7L3, TRIM11, AKAP8, ZFTRAF1, SOX18, TLE4, MAOB, TIFA, MEIOC, ZNF860, SS18L1, ADGRG6, HOXC6, GKN1, HPS1, DUSP9, PCSK7, MBD4, MESD, GALNT18, RCC1L, FAM120A,
OMA1, TMEM271, RIMS2, KCNK5, RFX7, REL, DNAH2, PWWP2A, UBE2N, KPNB1, NRCAM, NCBP3, MYH7, NTN4, IMMP2L, LHX6, CNTFR, FSTL1, NBPF15, CERK, H2AZ1, OGA, DNAJC14, CYLD, RGS11,
LRRC75B, AP1S2, SOX9, ERO1A, ADAMTS16, MEF2D, ATP2A3, MCM7, TSHZ3, NAA50, SDC4, CCDC187, VSTM2L, NDUFA10, GGACT, NALF1, TTLL1, SOAT2, TGIF2-RAB5IF, ANKS6, DIPK1B, RNF103-CHMP3, DNMBP, RILPL1, MAX,
AMZ2, PURG, WRN, HHIP, SYTL2, LMAN2L, SLC35G5, DDAH2, PPP1R2B, ANKRD60, POTEG, BRD3OS, GPSM1, QSOX2, DLEU7, ELOVL6, GFPT1, PLAGL1, CXCR3, LRPAP1, RBMY1J, KNDC1, PIGQ, NHLRC4, ARID3B,
SLC34A3, ID4, RBMY1B, RAX2, TMIE, SP3, HDAC8, USP54, WASF1, CDC40, SELENOW, SFMBT1, MTNAP1, ULK1, IFT81, ANTXR1, GRIP2, PGRMC2, STK24, ANAPC4, BBS9, BEND3, CT45A7, SESN1, CEP57L1,
MAGI3, CLPX, SPTBN1, FBLIM1, SPRED1, DAXX, PER1, CCND1, FAM47E-STBD1, IRAK4, PUS7L, ZNF260, OTUD5, PTPRS, MAGEA2B, KAT2B, SLC30A3, PDZD4, PSME4, ACYP2, ACVR1C, ANKRD28, CCDC88C, PLPPR2, FBXL14,
SYT6, USP17L30, KMT2A, TCF7, AMER1, RNF157, ENAH, ZNF804A, NAT9, SLC38A12, HOMER3, BICD2, BRSK2, EP400, FUT1, SOBP, SEL1L2, SHISA5, DIPK2A, ZIM2, PEG3, CAMKV, SH3KBP1, POLG2, PRPF38B,
PIGP, CCER2, SLC39A11, FASTK, PURB, EIF3J, TRPC4AP, TELO2, FOXL2, CIMIP3, CCDC8, SLC35H1, ACER3, SLC35B2, TEX54, SLC6A4, TONSL, ACAA1, BDNF, DUSP13A, APOLD1, SRSF4, RUFY2, SPI1, PRICKLE2,
GNA11, CLUL1, MIER2, FBXW7, TIGD5, USP17L26, CDK13, ZFP92, UBE2E2, LAMA4, TCF19, CCHCR1, FAM124A, PDZD2, RPL22, WDR27, EPOR, PARP3, RFFL, APP, SH3PXD2B, PUM1, ZNF384, CASK, LRRC3C,
SNAI1, ROGDI, DVL2, RBM24, CHST15, SYNE1, MEIS3, EIF4EBP1, RFNG, MACIR, TNF, COL11A1, RARRES2, MAP3K2, IGF1R, FRMPD3, ARCN1, MYCBPAP, SYT3, DLL3, SLC32A1, AKIRIN1, ACVR2A, LARP4B, FOXO3,
SGCB, MSL3, URGCP-MRPS24, KCTD10, UBE3B, LRRC71, SFMBT2, ATG4B, THAP4, PDGFRA, ATG12, ZNF671, GNB1L, ACD, LRRC4, CDIP1, LAMTOR2, BPTF, PLXNB1, MYCBP2, RNF122, PRR12, GRB10, IRF4, TENT4A,
DDX59, PHGDH, DRAP1, TFE3, SPATA31A7, SPATA31A5, SETDB2, RHBDF1, ABCC4, CKM, PRAG1, NTAN1, HES2, CSNK1E, ARFGEF2, NDUFAF5, CIPC, SORT1, IRF2, HJURP, NIN, KCNA7, PDGFC, DDTL, PKN2,
ZMAT1, PRKG1, ADAMTS4, NBPF20, KCNK17, HSPA5, MMP28, B4GAT1, SMYD3, PKDCC, CLINT1, CLMN, MARCKSL1, BICDL2, SSH1, SERF2, ALKBH4, LRWD1, LGALS7B, TOX3, VWA1, KREMEN2, PNMA5, NHSL3, LRRC14,
PPHLN1, YAF2, SNAP29, HSPE1, EXOC5, AP5M1, VAV2, MSL2, MAP7D2, ST8SIA3, TEAD1, TTC9B, ALX4, JPH1, DCAF5, GMPPA, PPIE, KIF27, ZNF746, SBF2, FBXO41, MTA2, CSRP1, FXYD7, KPNA3,
SDHB, CD55, KIF21B, NT5C, SUV39H2, ZMAT3, FAM76B, ZDHHC20, HES4, PPDPF, IRX4, ACADVL, NIPBL, OSTM1, TTC34, FXR2, DGCR2, SLC22A15, UBE2H, NHSL1, ZNF605, CHFR, CALM2, CLDND1, ZMYM3,
GGNBP2, KRI1, DENND6B, ARHGEF11, HDAC7, PCDHA4, PCF11, MMAB, SLC52A2, RBM46, RNF166, CTU2, FOSL2, RIPK2, LGALS9C, PFKFB4, GRB2, CDC37, NPAS2, DIPK1C, ELAVL1, APLN, LAMA5, SAP25, CKB,
RPL15, AP3M2, PRDX5, ILF2, YPEL1, FADD, TTF2, UXS1, SPIN3, PROC, CCN3, HUS1, TSKS, ARHGEF7, PDF, CTSZ, TMEM275, CNIH3, SPOP, ZNF852, ADGRB2, CDHR1, MSL1, ARHGEF25, EPS15L1,
KRTAP10-12, KCP, F8A1, FOS, ASPNAT, HCN1, EZH1, TMED7-TICAM2, RNASE10, TFAP2A, KRTAP5-7, EHMT1, TEX38, NR4A3, PPIL4, ADCK2, PPP1R12C, GPR12, MRGPRX3, BRAT1, ZBTB39, NAP1L4, GREB1L, NPFFR1, PWWP2B,
PMEL, TAF10, NKAIN3, SLC9A7, HDDC2, CNOT1, RAB5B, MPRIP, SETD1B, KRTAP10-10, USP24, PDE2A, FAM25G, FAM89A, KLF13, TBC1D10A, STON1-GTF2A1L, VAMP3, PSMG1, UCKL1, DALRD3, ZNF529, STIM2, ALS2CL, GMFG,
BCL6B, NOSIP, XPO6, PBX4, SLC39A3, ASIC4, KCNE3, SOCS1, POLR1A, TMTC1, RPRD1A, ZNF275, XKR6, ETV2, LAGE3, ADSS2, CATSPERQ, ZNF394, WDSUB1, FNBP1, SHB, CYP51A1, H2BC4, SDAD1, NFRKB,
TMEM205, DESI2, MROH6, AGO4, SUSD3, MNMIP1, PGP, TRIR, PPP1R3G, VCP, MARVELD1, RANGAP1, NAPSA, R3HDM2, BAG6, PPP1R14B, DSCAM, NRTN, LRRC41, SFTPA2, MAPKAP1, ZFAND2A, HIVEP3, CCKBR, HLX,
UBE2M, CFAP45, NABP2, PPIC, SMIM17, LYSMD4, CPLX1, GJA3, IRS2, ARHGDIG, PHLDB3, NPLOC4, GFOD1, ATP2B1, RAP1GAP2, KIAA1958, ADM2, TPTE2, SACK1F, ANOS1, RELL1, NCKAP5L, MACROD2, JMJD6, ADCY8,
GOLGA6L22, TMEM160, CEP43, BUB1B-PAK6, PPP1R3F, CARD19, ECHS1, SOX13, ERCC8, NDUFAF2, BCL2L12, CSRNP2, RALY, KIAA1755, GPR162, MBIP, HS3ST6, SNPH, NACAD, EXPH5, GGA1, NFKBIE, MICALL2, ERI3, ENTHD1,
NAIF1, ETFB, LMCD1, LRIG3, IER3IP1, GFI1, SCMH1, FAAP20, EPHB1, ACVR1, CDK17, TXNDC11, MICU1, HSPA13, SP7, HELT, RRP9, RP9, PM20D1, TOX, ELOC, RCAN1, SH2D5, SH3BGRL2, APBB1,
FNDC4, QTMAN, CADM1, VANGL2, TUBA4B, FAM219A, MPZ, KCNH6, DUSP2, HBEGF, TM6SF2, ANGPTL4, SATB2, PRR5, CEL, ZSCAN30, KCNQ4, HES6, EGFLAM, VGLL2, MYBBP1A, FAM13C, HSD17B4, PYGB, SPATC1L,
CAPZB, GSK3B, PCOLCE, TMBIM1, UBE2L6, SYN2, CLOCK, RAB35, EPB41L4B, VPS37A, ZNF438, H2BK1, GPBP1, UBE2S, PIP4P2, TMC4, TPTE, VCY1B, GPANK1, USP46, RBPMS2, XKR7, JAM2, FZD10, USP17L25,
S100A5, ESPN, KLC4, EDA2R, HDGFL3, SERINC5, GATA1, TFR2, KLHL7, SEZ6L, KLHL14, UBQLN1, ELF4, BAHD1, LINGO1, FLNA, EGLN2, SACK1B, RGL2, CYP26B1, VASN, RAB2B, PPM1J, GSC2, IP6K1,
CMTM7, ZNF124, FLOT2, COMMD5, QNG1, ASAP1, GGCX, FNDC10, CACNA2D2, TRIM6-TRIM34, CHRND, SNED1, CACNB4, ARFGEF1, TOX4, LMTK1, RMND5A, N4BP2L1, MEGF8, RIMS1, FGF4, NKAIN1, TNRC18, STX1B, NRIP1,
DAZ3, DAZ1, NPIPA2, FYCO1, KIF3A, ZNF445, IRF2BP1, MYO1D, TSPAN14, SPTAN1, TAMALIN, THOC7, ATP6V1C2, LRRC59, TLR9, INO80D, CDC42BPA, AIDA, GRIK3, PRSS12, RNPS1, CD5, ARHGAP30, CENPV, BRF1,
SERTAD1, KCNT1, ARL8A, MRPL40, NUDT11, ABCA2, WDR86, SLC45A3, CSRP2, RAB11FIP5, TMEM161A, TIPE1, NALCN, HEYL, FCHSD2, AQP3, BCAR1, CASP3, ZNF41, SOCS6, HID1, PCNX2, PIK3R5, LRRFIP1, SCAMP5,
ARHGEF40, PLCH1, AXIN1, GPR78, IBA57, RECQL4, CDCA2, SUMO1, PIGU, ZFHX2, THTPA, CAB39L, CDC25B, CENPB, LINC02610, PAGE1, TEAD2, DENND2C, ZC3H7A, PITX1, MOB2, DCTN1, NR2E1, PJA2, INTS3,
ARHGAP9, CYB5R3, RASGRP4, FGR, TOR1A, NHERF1, THAP12, OCIAD2, MED9, WDR43, DPY19L2, ARFGAP2, SCRT2, EML5, DMTN, CLDND2, ELP5, IL1RAPL1, PGGHG, MLYCD, PRSS35, SLC15A3, LRRC37B, PTCH1, EMILIN3,
UBE3C, APOE, HOXA10, HOXA10-HOXA9, RAB4A, RRAGC, PPA1, HCRTR1, NDRG2, HTR1D, SNTA1, TNFRSF13C, CYP2U1, FARS2, LYRM4, DOCK10, NBAS, TASOR, EPX, TLCD4-RWDD3, NRF1, FGF18, SIM2, VEGFC, SNX33,
TSPAN7, DUSP16, NUP153, FOXA1, ESRP1, IRS1, TMBIM6, HOOK3, ITPK1, LHCGR, MRPL17, AVPI1, BRD3, PVALEF, WIPI2, HOXD1, MAP4K3, ZDHHC14, TRIM47, BMPR2, ST6GAL2, HAPSTR1, COL9A3, BAZ1B, RBBP8NL,
POLGARF, IRF2BP2, SLC25A29, ITGB2, USP32, GOLGA3, RFLNA, FRS2, FOXE1, SRGAP2C, CISD3, ARL16, FBRSL1, FOXJ1, FAM43B, RGL3, HACD2, FBXL20, TKFC, HAGH, SLC36A4, NFIX, RPS27L, FAHD1, NEFH,
CNN3, MOSPD1, KCNS2, EPB41L3, RAB3A, ABCC3, RUMY2, VDAC1, ACKR2, HIGD1A, PELI1, PIK3CB, SELENOO, PPP2R5A, PDLIM1, TM4SF19, B3GALT1, KCNN4, MADCAM1, SRGAP2, UROD, KRTCAP2, PROSER3, HSPB6, DNMT3A,
UPF3B, FAM20C, PLXNA2, ERN2, RAB33A, RADIL, GPRC5B, SH3GL1, COL8A1, TRMT2A, IFITM5, S100A14, GRIN2C, GAB3, SLC35G4, GPRIN3, PTPMT1, NBPF1, PTHLH, ITGB3, F8A2, HNRNPD, LGR4, FAM168B, S1PR5,
USP6NL, SMIM12, ZNF71, GRIN2D, ARL6IP6, SNAI3, SRMS, CSNK1G2, CARMIL2, PRELP, MYBPC3, OTOS, ADAP1, TRPC3, GDF7, GEMIN6, SRSF7, SEC14L2, ENSA, ICA1, MXD4, ERLN, PSMC5, POTEC, POTEB,
ABO, MSLN, FAM90A12, CNNM2, ZNF382, FOXN1, DUSP4, IDI1, WDR37, SV2C, NTF4, TLR5, POC1A, SOX15, LBHD2, B4GALT4, MKLN1, CHN1, HP1BP3, DIPK1A, ABCC5, MAP2K2, SLC35F2, RAB39A, NEIL2

Gene list: SP8
Sp8 transcription factor. The protein encoded by this gene is an SP family transcription factor that in mouse has been shown to be essential for proper limb development. Two transcript variants encoding different isoforms have been found for this gene. [provided by RefSeq, Jun 2011] (NCBI Entrez Gene Database, 221833)
Link: https://ncbi.nlm.nih.gov/gene/221833
